# trabecular layer of ventricle

Organism: Danio rerio
Source: Alliance of Genome Resources curated wild-type expression
Aspect: zebrafish anatomy

Genes expressed here (5):
- nppa (natriuretic peptide A): (Adult, RNA in situ) PMID:22984480
- irx1a (iroquois homeobox 1a): (Hatching:Long-pec, RNA in situ) PMID:15497138
- gja5a (gap junction protein, alpha 5a): (Adult, RNA in situ) PMID:14704230
- tcf21 (transcription factor 21): (Hatching:Pec-fin, western) PMID:20627128; (Larval:Protruding-mouth, western) PMID:20627128; 1 more
- tnni1b (troponin I type 1b (skeletal, slow)): (Adult, RNA in situ) PMID:19602390

Identifier: ZFA:0005060
Parent terms: is a anatomical entity; is a portion of tissue; part of trabecular layer; part of ventricular myocardium
